# nicotinate riboside kinase activity

Organism: Xenopus tropicalis
Source: Gene Ontology annotations
Aspect: molecular function
Evidence codes: IBA biological aspect of ancestor; IEA electronic annotation

Catalysis of the reaction: N-ribosylnicotinate + ATP = ADP + 2 H+ + nicotinate mononucleotide.

Genes annotated directly (2):
- nmrk1 (nicotinamide riboside kinase 1): enables, IEA; IBA
- nmrk2 (nicotinamide riboside kinase 2): enables, IEA; IBA

Identifier: GO:0061769
Synonyms: nicotinic acid riboside kinase activity; ribosylnicotinate kinase activity; ribosylnicotinic acid kinase activity
Parent terms: is a kinase activity; is a phosphotransferase activity, alcohol group as acceptor
